# MP_MACRODONTIA

Organism: Mus musculus
Source: MSigDB 2026.2.Mm, Mammalian Phenotype Ontology

abnormal increase in the size of one or more teeth

Members (19):
Antxr1, Ascl5, Bcl11b, Ccnd1, E330023G01Rik, Fgfr1, Fgfr2, Fgfr3, Fig4, Foxa2, Foxn3, Lpar1, Lrp6, Mast4, Nfic, Npr2, Strada, Wwp2, Zmpste24

Exact source: MP:0030091
